phosphate-containing compound metabolic process (GO:0006796)
Saccharomyces cerevisiae, YeastEnrichr library GO Biological Process 2018

Set type: genes annotated to a Gene Ontology biological process

Genes (42):
CRD1, CST26, DDL1, DET1, DPP1, FBP1, FBP26, GFA1, GUT1, HNT3, IPP1, LPP1, MLG1, NPP1, PFK26, PFK27, PGI1, PGM1, PGM2, PHO11, PHO13, PHO3, PHO5, PHO81, PPA2,
SAP190, SCS3, SIT4, SPO14, TEL1, TFC7, TGL4, THR4, XKS1, YCH1, YFH7, YLR345W, YMR084W, YMR085W, YNL108C, YOR283W, YSA1
